# GOBP_REGULATION_OF_INTRINSIC_APOPTOTIC_SIGNALING_PATHWAY

Organism: Homo sapiens
Source: MSigDB 2026.2.Hs, GO biological process

regulation of intrinsic apoptotic signaling pathway

Members (167):
TP53, PDCD5, BCLAF1, TRIM32, MAPK7, YBX3, HYOU1, IKBKG, MARCHF7, MUC1, FBXO7, BCAP31, SRC, UBB, MIR133A1, SOD1, PTTG1IP, SFPQ, CLU, TPT1, DDIT3, MCL1, DAPK2, FBH1, CCAR2,
EIF2AK3, S100A8, GSDME, TAF6, FZD1, AKT1, MIR27B, MDM2, PMAIP1, TMEM161A, MMP9, ZNF385A, CYLD, PARK7, CREB3L1, MIR17, TP53BP1, SIRT1, URI1, CTNNB1, BAX, MIR92A1, FBXW7, NONO, MIR29B1,
TMBIM6, PTPN1, BCL2L11, TAF9B, PRKN, PARP1, CXCL12, CA3, MIR21, PRNP, BCL2L1, GATA4, TRIAP1, BBC3, BCL2, CD44, BOK, NOL3, HTRA2, P4HB, ENO1, WNT1, XBP1, TXNDC12, TAF9,
FYN, PRODH, PLAUR, PYCARD, RPS7, MMP2, APP, PIK3CB, CDKN2D, LRRK2, G2E3, FIS1, DNAJA1, ADCY10, PARL, MIR16-1, TRAP1, CREB3, WFS1, BID, HSPA1A, RNF183, SYVN1, INS, PPIF,
NOC2L, PPIA, SNAI2, MSX1, NUPR1, SFRP2, MIR186, ATF4, TREM2, NACC2, NCK2, STYXL1, LCK, HSPB1, MIR195, MAP2K1, NHERF1, BECN1, PINK1, OPA1, PPEF1, UBQLN1, KDM1A, SOD2, RPS3,
MIR132, ING2, MIF, EIF5A, SELENOS, HERPUD1, IL10, NME5, MIR19A, NKX3-1, FCGR2B, MDM4, PYCR1, ARMC10, PTPMT1, NFE2L2, CAV1, BAG5, NCK1, MIR15A, ERP29, DDX3X, DDIAS, ACKR3, MYC,
S100A9, EPO, ARHGEF2, RPL26, SIAH1, SNAI1, RACK1, FGF2, CD74, ATAD5, MAGEA3, SGMS1, VNN1, BCL2L12, PTGS2, HIF1A, SEPTIN4

Exact source: GO:2001242
